Organism: Danio rerio
Source: FishEnrichr library GO Biological Process GeneRIF
Set type: genes linked to the term through PubMed papers that mention both

Genes (16):
192346, abcc5, dcbld2, dhfr, en2a, lbx2, mespba, mkxa, mtf1, myod1, nfixa, pitx2, ripply1, sox6, tbx16l, wif1

Set: negative regulation of skeletal muscle tissue development (GO:0048642)
